Relations of Homo sapiens CUL4A in curated interaction databases, through Pathway Commons (part 1 of 2)

CUL4A interacts with ABCA10 (IntAct/BioGRID) [PMID 21145461]; ABCD3 (BioGRID) [PMID 32235678]; ABCE1 (BioGRID) [PMID 25659154]; ABL1 (BioGRID) [PMID 30945288]; ABL2 (BioGRID) [PMID 30945288]; ACAD8 (BioGRID) [PMID 32235678]; ACSL6 (BioGRID) [PMID 32235678]; ACSM2A (BioGRID) [PMID 32235678]; ACSM4 (BioGRID) [PMID 32235678]; ACVR1 (BioGRID) [PMID 36688959]; ADD1 (BioGRID) [PMID 32235678]; ADGRB1 (BioGRID) [PMID 32235678]; ADGRL2 (BioGRID) [PMID 32235678]; ADSL (BioGRID) [PMID 30945288]; AFDN (BioGRID) [PMID 32235678]; AFG3L2 (BioGRID) [PMID 32235678]; AK4 (BioGRID) [PMID 32235678]; AK9 (IntAct/BioGRID) [PMID 21145461]; ALDH2 (BioGRID) [PMID 30945288]; ALDH7A1 (BioGRID) [PMID 32235678]; ALDOC (BioGRID) [PMID 32235678]; AMBRA1 (IntAct/BioGRID) [PMID 16949367, 19295130, 21145461, 25499913, 30166453, 31155351 and 4 more]; ANAPC2 (BioGRID) [PMID 36688959]; ANAPC5 (IntAct/BioGRID) [PMID 21145461]; ANK3 (BioGRID) [PMID 32235678].
CUL4A interacts with ANKFY1 (BioGRID) [PMID 32235678]; ANKRD9 (BioGRID) [PMID 33961781]; ANXA10 (BioGRID) [PMID 31052599, 33277615]; ANXA4 (BioGRID) [PMID 32235678]; ANXA5 (BioGRID) [PMID 32235678]; ANXA7 (BioGRID) [PMID 32235678]; AP1G1 (BioGRID) [PMID 32235678]; AP1M1 (BioGRID) [PMID 35831314]; AP1S1 (BioGRID) [PMID 35831314]; AP3B1 (BioGRID) [PMID 32235678]; APOD (BioGRID) [PMID 32235678]; APPL1 (BioGRID) [PMID 32235678]; ARHGAP1 (BioGRID) [PMID 35831314]; ARIH1 (IntAct/BioGRID) [PMID 24076655, 35831314]; ARMC10 (BioGRID) [PMID 30945288]; ARNT (BioGRID) [PMID 33168788]; ASB2 (BioGRID) [PMID 36688959]; ASB3 (BioGRID) [PMID 36688959]; ASB4 (BioGRID) [PMID 24337577]; ATF1 (BioGRID) [PMID 21145461]; ATOH1 (BioGRID) [PMID 32235678]; ATP1A1 (BioGRID) [PMID 30945288]; ATP5F1B (BioGRID) [PMID 36688959]; ATP6V0D1 (IntAct/BioGRID) [PMID 28514442, 33961781]; ATXN1 (IntAct) [PMID 32814053].
CUL4A interacts with ATXN1L (BioGRID) [PMID 32235678]; ATXN3 (BioGRID) [PMID 28180282]; B3GALNT1 (BioGRID) [PMID 32235678]; BAG3 (BioGRID) [PMID 32235678]; BAG4 (IntAct/BioGRID) [PMID 21145461]; BANF1 (BioGRID) [PMID 19759913]; BCAS3 (BioGRID) [PMID 34240781]; BCAS4 (BioGRID) [PMID 34240781]; BCL2 (BioGRID) [PMID 30945288]; BCL3 (BioGRID) [PMID 30945288]; BCL7C (BioGRID) [PMID 30945288]; BDH1 (BioGRID) [PMID 32235678]; BECN1 (IntAct) [PMID 23974797]; BHMT (BioGRID) [PMID 32235678]; BHMT2 (BioGRID) [PMID 32235678]; BIRC5 (BioGRID) [PMID 30945288]; BMI1 (IntAct/BioGRID) [PMID 34316702]; BPNT1 (BioGRID) [PMID 32235678]; BRD4 (BioGRID) [PMID 32416067]; BRWD1 (IntAct/BioGRID) [PMID 16964240, 21145461, 31973889]; BRWD3 (BioGRID) [PMID 31753913, 31973889]; BTRC (BioGRID) [PMID 17079684]; BUB3 (BioGRID) [PMID 31911655]; C11orf54 (BioGRID) [PMID 32235678]; C1QBP (IntAct/BioGRID) [PMID 21145461].
CUL4A interacts with C4orf54 (BioGRID) [PMID 21145461]; C9orf78 (BioGRID) [PMID 35241646]; CA2 (IntAct/BioGRID) [PMID 21145461]; CAMK2A (BioGRID) [PMID 32235678]; CAMK2B (BioGRID) [PMID 32235678]; CAMK2D (BioGRID) [PMID 32235678]; CAMK2G (BioGRID) [PMID 32235678]; CAND1 (IntAct/BioGRID/HPRD) [PMID 12504025, 12504026, 12609982, 15448697, 16964240, 17079684 and 11 more]; CANX (BioGRID) [PMID 32235678]; CARD19 (BioGRID) [PMID 30945288]; CARNMT1 (BioGRID) [PMID 26186194]; CASP14 (BioGRID) [PMID 32235678]; CAST (BioGRID) [PMID 22863883]; CBX1 (IntAct/BioGRID) [PMID 26496610, 30945288]; CBX3 (BioGRID) [PMID 35831314]; CCNG1 (IntAct/BioGRID) [PMID 26186194, 28514442, 33961781]; CCNL1 (BioGRID) [PMID 36278408]; CCT5 (IntAct/BioGRID) [PMID 21145461]; CDC23 (BioGRID) [PMID 30945288]; CDC37 (IntAct) [PMID 22939624]; CDC42 (BioGRID) [PMID 30945288]; CDH2 (BioGRID) [PMID 32235678]; CDK4 (BioGRID) [PMID 30945288]; CDKN1A (BioGRID) [PMID 18794347, 26613412, 30945288]; CDKN1B (BioGRID/HPRD) [PMID 16467204, 16537899, 19056892, 26613412, 35831314].
CUL4A interacts with CDSN (BioGRID) [PMID 32235678]; CDT1 (BioGRID) [PMID 14578910, 15448697, 17079684, 36688959]; CDY2A (BioGRID) [PMID 21145461]; CDY2B (BioGRID) [PMID 21145461]; CENPA (BioGRID) [PMID 25727006]; CENPF (BioGRID) [PMID 32235678]; CFL2 (BioGRID) [PMID 32235678]; CHD4 (BioGRID) [PMID 30945288, 32235678]; CHEK1 (BioGRID/HPRD) [PMID 16137618, 19276361, 19808933, 23109433]; CHEK2 (BioGRID) [PMID 23109433]; CHMP4C (BioGRID) [PMID 31586073]; CHUK (BioGRID) [PMID 32235678]; CKAP5 (BioGRID) [PMID 32235678]; CLCN1 (BioGRID) [PMID 26021757]; CLCN2 (BioGRID) [PMID 32466489]; CLEC16A (BioGRID) [PMID 36538041]; CNOT1 (BioGRID) [PMID 32235678]; COBLL1 (BioGRID) [PMID 35831314]; COG4 (BioGRID) [PMID 32235678]; COMMD1 (BioGRID) [PMID 21778237, 36688959]; COP1 (IntAct/BioGRID/HPRD) [PMID 14739464, 17041588, 17079684, 19295130, 21145461, 25117710 and 2 more]; COPA (BioGRID) [PMID 30945288]; COPS2 (IntAct/DIP/BioGRID/HPRD) [PMID 11337588, 16964240, 18606781, 19295130, 21145461, 25349427 and 9 more]; COPS3 (IntAct/DIP/BioGRID/HPRD) [PMID 11337588, 16036220, 16964240, 17079684, 18606781, 19295130 and 7 more]; COPS4 (IntAct/DIP/BioGRID/HPRD) [PMID 11337588, 16964240, 17079684, 18606781, 19295130, 21145461 and 3 more].
CUL4A interacts with COPS5 (IntAct/DIP/BioGRID/HPRD) [PMID 11337588, 12732143, 16964240, 17079684, 18606781, 18850735 and 14 more]; COPS6 (IntAct/DIP/BioGRID/HPRD) [PMID 11337588, 16964240, 17079684, 18606781, 19295130, 19615732 and 10 more]; COPS7A (IntAct/DIP/BioGRID/HPRD) [PMID 11337588, 16964240, 17079684, 18606781, 19295130, 21145461 and 4 more]; COPS7B (IntAct/BioGRID) [PMID 16964240, 17079684, 18606781, 19295130, 21145461, 28514442 and 2 more]; COPS8 (IntAct/DIP/BioGRID/HPRD) [PMID 11337588, 16964240, 17079684, 18606781, 19295130, 21145461 and 7 more]; COPS9 (IntAct/BioGRID) [PMID 21145461, 31973889, 33961781]; COQ8A (BioGRID) [PMID 32235678]; CORO1C (BioGRID) [PMID 32235678]; CRBN (IntAct/DIP/BioGRID) [PMID 16964240, 20223979, 21145461, 23983124, 24292623, 24292625 and 11 more]; CRY1 (IntAct/BioGRID) [PMID 26431207, 32235678]; CRYBA4 (IntAct/BioGRID) [PMID 28514442, 33961781]; CSN1S1 (BioGRID) [PMID 22474075, 30945288]; CSNK1E (BioGRID) [PMID 36688959]; CSNK2A2 (BioGRID) [PMID 30945288, 32235678]; CST1 (BioGRID) [PMID 32235678]; CST4 (BioGRID) [PMID 32235678]; CTBP1 (BioGRID) [PMID 30945288]; CTBP2 (BioGRID) [PMID 30585266, 30945288]; CTC1 (BioGRID) [PMID 30945288]; CTH (BioGRID) [PMID 32235678]; CTNNB1 (BioGRID) [PMID 17954973]; CTSB (BioGRID) [PMID 30945288]; CTSD (BioGRID) [PMID 32235678]; CUL1 (IntAct/DIP/BioGRID) [PMID 17079684, 19617556, 21145461, 32235678]; CUL2 (DIP/BioGRID) [PMID 19617556, 22466964, 32160551].
CUL4A interacts with CUL3 (IntAct/DIP/BioGRID) [PMID 19617556, 21145461]; CUL4B (IntAct/DIP/BioGRID/HPRD) [PMID 16964240, 17041588, 18593899, 19617556, 21145461, 21613998 and 7 more]; CUL5 (IntAct/DIP/BioGRID) [PMID 19617556, 21145461]; CYB5A (BioGRID) [PMID 32235678]; CYFIP1 (BioGRID) [PMID 32235678]; CYLD (BioGRID) [PMID 31067453]; CYP3A5 (BioGRID) [PMID 32235678]; DAB2IP (BioGRID) [PMID 24912918]; DARS1 (BioGRID) [PMID 30945288]; DCAF1 (IntAct/DIP/BioGRID) [PMID 16949367, 17079684, 17609381, 17630831, 18606781, 19295130 and 8 more]; DCAF10 (IntAct/BioGRID) [PMID 16964240, 21145461, 31973889]; DCAF11 (IntAct/BioGRID) [PMID 16949367, 16964240, 17079684, 19295130, 21145461, 27203182 and 8 more]; DCAF12 (IntAct/BioGRID) [PMID 16964240, 21145461, 31973889]; DCAF12L2 (IntAct/BioGRID) [PMID 21145461]; DCAF15 (BioGRID) [PMID 16949367, 19295130, 31452512, 31973889, 33961781, 34420308]; DCAF16 (IntAct/BioGRID) [PMID 16949367, 19295130, 21145461, 31973889, 35831314, 37689310]; DCAF17 (BioGRID) [PMID 16949367]; DCAF4 (IntAct/BioGRID) [PMID 16949367, 16964240, 21145461, 28514442, 30945288, 31973889 and 3 more]; DCAF4L1 (IntAct/BioGRID) [PMID 21145461, 26186194, 28514442, 33961781]; DCAF4L2 (IntAct/BioGRID) [PMID 26186194, 27158335, 28514442, 33961781]; DCAF5 (IntAct/BioGRID) [PMID 16949367, 16964240, 21145461, 31973889]; DCAF6 (IntAct/BioGRID) [PMID 16949367, 16964240, 19295130, 21145461, 28212551, 31973889 and 3 more]; DCAF7 (IntAct/BioGRID) [PMID 21145461, 31155351, 35831314]; DCAF8 (IntAct/BioGRID) [PMID 16949367, 19295130, 21145461, 28514442, 31155351, 31973889 and 5 more]; DCAF8L2 (BioGRID) [PMID 33961781, 35487060].
CUL4A interacts with DCST1 (IntAct/BioGRID) [PMID 21145461]; DCTN1 (BioGRID) [PMID 32235678]; DCUN1D1 (IntAct/DIP/BioGRID) [PMID 18826954, 19617556, 21145461, 23201271, 26906416, 30587576 and 1 more]; DCUN1D2 (IntAct/DIP/BioGRID) [PMID 19617556, 23201271, 26906416, 36688959]; DCUN1D3 (BioGRID) [PMID 23201271, 26906416]; DCUN1D4 (BioGRID) [PMID 23201271]; DCUN1D5 (BioGRID) [PMID 23201271, 26906416]; DDA1 (IntAct/DIP/BioGRID) [PMID 16949367, 16964240, 17452440, 19295130, 21145461, 21613998 and 1 more]; DDAH1 (BioGRID) [PMID 32235678]; DDB1 (BIND/IntAct/DIP/BioGRID) [PMID 10585395, 14739464, 15448697, 15811626, 16260596, 16473935 and 52 more]; DDB2 (IntAct/DIP/BioGRID/HPRD) [PMID 10585395, 11564859, 12732143, 15811626, 16260596, 16473935 and 26 more]; DDIT4 (IntAct/BioGRID) [PMID 19557001, 36688959]; DDOST (BioGRID) [PMID 30945288]; DDX1 (BioGRID) [PMID 32235678]; DDX19A (BioGRID) [PMID 32235678]; DDX19B (BioGRID) [PMID 32235678]; DDX21 (BioGRID) [PMID 21145461]; DDX39A (BioGRID) [PMID 30945288, 32235678]; DDX39B (BioGRID) [PMID 32235678]; DDX5 (IntAct/BioGRID) [PMID 21145461, 32235678]; DDX56 (IntAct) [PMID 21145461]; DECR2 (BioGRID) [PMID 32235678]; DES (BioGRID) [PMID 32235678]; DET1 (IntAct/BioGRID/HPRD) [PMID 14739464, 16949367, 16964240, 17452440, 28514442, 33961781 and 1 more]; DHX15 (IntAct/BioGRID) [PMID 21145461].
CUL4A interacts with DHX38 (BioGRID) [PMID 35831314]; DHX9 (IntAct/BioGRID) [PMID 21145461]; DICER1 (BioGRID) [PMID 23849790]; DLC1 (BioGRID) [PMID 24082123]; DMD (BioGRID) [PMID 32235678]; DMGDH (BioGRID) [PMID 32235678]; DNA2 (BioGRID) [PMID 30945288]; DNAJC10 (IntAct/BioGRID) [PMID 21145461]; DNM1L (BioGRID) [PMID 32235678]; DNMT1 (IntAct/BioGRID) [PMID 29691401]; DNMT3B (BioGRID) [PMID 20847044]; DOCK7 (BioGRID) [PMID 32235678]; DPPA4 (BioGRID) [PMID 26687479]; DPYSL2 (BioGRID) [PMID 32235678, 35831314]; DRG1 (BioGRID) [PMID 32235678]; DSC1 (BioGRID) [PMID 32235678]; DSC3 (BioGRID) [PMID 32235678]; DTL (IntAct/BioGRID/HPRD) [PMID 16861906, 16949367, 17041588, 21145461, 21628527, 23478441 and 7 more]; ECPAS (BioGRID) [PMID 32235678]; EED (IntAct/BioGRID/HPRD) [PMID 17041588]; EEF1A1 (IntAct/BioGRID) [PMID 21145461, 25423367]; EEF1A2 (IntAct/BioGRID) [PMID 21145461]; EEF1D (BioGRID) [PMID 32235678]; EFTUD2 (BioGRID) [PMID 28515276]; EGFR (BioGRID) [PMID 32235678].
CUL4A interacts with EIF3A (BioGRID) [PMID 32235678]; EIF3E (IntAct/BioGRID) [PMID 26496610]; EIF3H (BioGRID) [PMID 32235678]; EIF3I (BioGRID) [PMID 34978798]; EIF3L (BioGRID) [PMID 32235678]; ELK4 (BioGRID) [PMID 30945288]; ELOB (BioGRID) [PMID 30945288]; EMD (BioGRID) [PMID 19759913]; ENO1 (IntAct/BioGRID) [PMID 21145461]; ENO2 (BioGRID) [PMID 32235678]; EPPK1 (BioGRID) [PMID 32235678]; EPRS1 (BioGRID) [PMID 35831314]; ERAP1 (BioGRID) [PMID 32235678]; ERBB2 (BioGRID) [PMID 32235678]; ERBB4 (BioGRID) [PMID 32235678]; ERCC6 (BioGRID) [PMID 22032989, 32355176]; ERCC8 (IntAct/BioGRID) [PMID 12732143, 16751180, 16949367, 21145461, 22902626, 26826127 and 7 more]; ESCO2 (BioGRID) [PMID 30779731]; ESYT3 (BioGRID) [PMID 32235678]; EWSR1 (IntAct/BioGRID) [PMID 21145461]; EXOC4 (BioGRID) [PMID 32235678]; FABP5 (BioGRID) [PMID 32235678]; FBP2 (BioGRID) [PMID 32235678]; FBXL15 (BioGRID) [PMID 36688959]; FBXO3 (IntAct) [PMID 21145461].
CUL4A interacts with FBXO32 (BioGRID) [PMID 33462405]; FBXO44 (BioGRID) [PMID 32235678]; FBXW11 (BioGRID) [PMID 30945288]; FBXW4 (BioGRID) [PMID 30945288]; FBXW5 (BioGRID) [PMID 17079684, 18381890, 22910413, 36688959]; FBXW8 (BioGRID) [PMID 17079684, 30945288]; FCSK (BioGRID) [PMID 32235678]; FDFT1 (BioGRID) [PMID 32235678]; FEM1B (BioGRID) [PMID 36688959]; FERMT2 (BioGRID) [PMID 32235678]; FIG4 (BioGRID) [PMID 32235678]; FKBP15 (BioGRID) [PMID 32235678]; FKBP4 (BioGRID) [PMID 35831314]; FKBP8 (BioGRID) [PMID 27580824]; FLG2 (BioGRID) [PMID 32235678]; FLNC (BioGRID) [PMID 32235678]; FNDC3A (BioGRID) [PMID 32235678]; FOXP1 (BioGRID) [PMID 30945288]; FUS (IntAct/BioGRID) [PMID 21145461]; FXR1 (BioGRID) [PMID 32235678]; FZR1 (BioGRID) [PMID 33306668]; G3BP1 (BioGRID) [PMID 32235678]; GAPDH (BioGRID) [PMID 30945288]; GAPDHS (BioGRID) [PMID 32235678]; GATA4 (BioGRID) [PMID 35182466].
CUL4A interacts with GBE1 (BioGRID) [PMID 32235678, 35831314]; GBF1 (BioGRID) [PMID 32235678]; GCLC (BioGRID) [PMID 32235678]; GFPT1 (BioGRID) [PMID 32235678]; GFPT2 (BioGRID) [PMID 32235678]; GGA1 (BioGRID) [PMID 30945288]; GGCT (BioGRID) [PMID 32235678]; GGT6 (BioGRID) [PMID 30945288]; GIN1 (BioGRID) [PMID 32235678]; GLDC (BioGRID) [PMID 32235678]; GLMN (IntAct/BioGRID) [PMID 22405651, 28514442, 33961781, 35831314, 36688959]; GLS2 (BioGRID) [PMID 32235678]; GNB1 (BioGRID) [PMID 25982117]; GNB2 (BioGRID) [PMID 25982117, 37689310]; GNB3 (BioGRID) [PMID 25982117, 27462452]; GNB4 (BioGRID) [PMID 25982117]; GNB5 (BioGRID) [PMID 25982117]; GOT1 (BioGRID) [PMID 32235678]; GPD1L (BioGRID) [PMID 32235678]; GPS1 (IntAct/DIP/BioGRID/HPRD) [PMID 11337588, 17079684, 18606781, 21145461, 22414063, 26976604 and 5 more]; GPT (BioGRID) [PMID 32235678]; GPT2 (BioGRID) [PMID 32235678]; GRK5 (BioGRID) [PMID 22952844]; GRPEL1 (BioGRID) [PMID 32235678]; GRWD1 (IntAct/BioGRID) [PMID 17041588, 17079684, 36688959].
CUL4A interacts with GSDMA (BioGRID) [PMID 32235678]; GSK3B (BioGRID) [PMID 36688959]; GSS (BioGRID) [PMID 32235678]; GSTA1 (BioGRID) [PMID 32235678]; GSTK1 (IntAct) [PMID 17353931]; H1-1 (BioGRID) [PMID 24360965]; H1-2 (BioGRID) [PMID 24360965]; H2AC11 (BioGRID) [PMID 21145461]; H2AC13 (BioGRID) [PMID 21145461]; H2AC14 (BioGRID) [PMID 21145461]; H2AC15 (BioGRID) [PMID 21145461]; H2AC16 (BioGRID) [PMID 21145461]; H2AC17 (BioGRID) [PMID 21145461]; H2AC4 (BioGRID) [PMID 21145461]; H2AC8 (BioGRID) [PMID 21145461]; H2AZ2 (IntAct/BioGRID) [PMID 21145461]; H2BC10 (IntAct/BioGRID) [PMID 25281560]; H2BC21 (BioGRID) [PMID 35271311, 36688959]; H2BC4 (IntAct/BioGRID) [PMID 25281560]; H2BC6 (IntAct/BioGRID) [PMID 25281560]; H2BC7 (IntAct/BioGRID) [PMID 25281560]; H2BC8 (IntAct/BioGRID) [PMID 25281560]; H3-3A (IntAct) [PMID 17041588]; H3-3B (IntAct) [PMID 17041588]; H3C1 (BioGRID) [PMID 17041588].
CUL4A interacts with H3C10 (BioGRID) [PMID 17041588]; H3C11 (BioGRID) [PMID 17041588]; H3C12 (BioGRID) [PMID 17041588]; H3C13 (IntAct) [PMID 17041588]; H3C14 (IntAct) [PMID 17041588]; H3C15 (IntAct) [PMID 17041588]; H3C2 (BioGRID) [PMID 17041588]; H3C3 (BioGRID) [PMID 17041588]; H3C4 (BioGRID) [PMID 17041588]; H3C6 (BioGRID) [PMID 17041588]; H3C7 (BioGRID) [PMID 17041588]; H3C8 (BioGRID) [PMID 17041588]; H4C1 (BioGRID) [PMID 30804502]; H4C11 (BioGRID) [PMID 30804502]; H4C12 (BioGRID) [PMID 30804502]; H4C13 (BioGRID) [PMID 30804502]; H4C14 (BioGRID) [PMID 30804502]; H4C15 (BioGRID) [PMID 30804502]; H4C16 (BioGRID) [PMID 30804502]; H4C2 (BioGRID) [PMID 30804502]; H4C3 (BioGRID) [PMID 30804502]; H4C4 (BioGRID) [PMID 30804502]; H4C5 (BioGRID) [PMID 30804502]; H4C6 (BioGRID) [PMID 30804502]; H4C8 (BioGRID) [PMID 30804502].
CUL4A interacts with H4C9 (BioGRID) [PMID 30804502]; HADH (BioGRID) [PMID 32235678]; HAX1 (IntAct/BioGRID) [PMID 21145461]; HBP1 (BioGRID) [PMID 29911972]; HDAC1 (BioGRID) [PMID 30945288]; HDAC2 (BioGRID) [PMID 30737378]; HDAC3 (BioGRID) [PMID 30945288]; HDAC4 (BioGRID) [PMID 27684187]; HELLS (BioGRID) [PMID 33288900]; HERC5 (BioGRID) [PMID 35671810]; HIBADH (BioGRID) [PMID 32235678]; HIC1 (BioGRID) [PMID 30945288]; HIC2 (BioGRID) [PMID 30945288]; HK1 (BioGRID) [PMID 32235678]; HKDC1 (BioGRID) [PMID 32235678]; HMGB1 (IntAct) [PMID 22157821]; HMGCL (BioGRID) [PMID 32235678]; HMGCS1 (BioGRID) [PMID 32235678]; HMGCS2 (BioGRID) [PMID 32235678]; HMGN5 (BioGRID) [PMID 35271311]; HNRNPA2B1 (IntAct/BioGRID) [PMID 21145461, 32235678]; HNRNPAB (IntAct/BioGRID) [PMID 21145461]; HNRNPD (IntAct/BioGRID) [PMID 21145461]; HNRNPDL (IntAct/BioGRID) [PMID 21145461]; HNRNPF (IntAct/BioGRID) [PMID 21145461].
CUL4A interacts with HNRNPH1 (IntAct/BioGRID) [PMID 21145461]; HNRNPH3 (IntAct/BioGRID) [PMID 21145461]; HNRNPK (BioGRID) [PMID 32235678, 34857003]; HNRNPL (BioGRID) [PMID 28611215]; HNRNPM (BioGRID) [PMID 32235678]; HNRNPUL1 (IntAct/BioGRID) [PMID 21145461, 32235678]; HOXA9 (BioGRID) [PMID 14609952]; HOXB4 (BioGRID) [PMID 21098278]; HRAS (BioGRID) [PMID 30655611]; HRG (BioGRID) [PMID 32235678]; HRNR (BioGRID) [PMID 32235678]; HSD17B10 (BioGRID) [PMID 30945288]; HSP90AA1 (IntAct/BioGRID) [PMID 12481031, 21145461, 22939624]; HSP90AB1 (IntAct/BioGRID) [PMID 21145461, 22939624]; HSP90B1 (IntAct/BioGRID) [PMID 21145461]; HSPA1A (BioGRID) [PMID 12481031, 21145461]; HSPA1B (BioGRID) [PMID 12481031, 21145461]; HSPA1L (IntAct/BioGRID) [PMID 21145461]; HSPA5 (IntAct/BioGRID) [PMID 21145461, 35831314]; HSPA7 (IntAct/BioGRID) [PMID 12481031, 21145461]; HSPA8 (IntAct/BioGRID) [PMID 21145461, 35831314]; HSPA9 (IntAct/BioGRID) [PMID 21145461]; HSPD1 (IntAct/BioGRID) [PMID 21145461]; HSPG2 (BioGRID) [PMID 30945288]; HYOU1 (BioGRID) [PMID 32235678].
CUL4A interacts with IARS1 (IntAct/BioGRID) [PMID 21145461, 35831314]; IDE (BioGRID) [PMID 32235678]; IDH3G (BioGRID) [PMID 32235678]; IFI16 (BioGRID) [PMID 25693804]; IGF2BP1 (IntAct/BioGRID) [PMID 21145461]; IGHV3OR15-7 (BioGRID) [PMID 21145461]; IKBKB (BioGRID) [PMID 32235678]; IKZF1 (DIP) [PMID 24292623]; IKZF3 (DIP/BioGRID) [PMID 24292623, 27294876]; ILF2 (BioGRID) [PMID 32235678]; IMPA2 (BioGRID) [PMID 30945288]; ING1 (BioGRID) [PMID 34786051]; INPPL1 (BioGRID) [PMID 36344496]; IP6K1 (BioGRID) [PMID 25349427]; IPO9 (BioGRID) [PMID 32235678]; ISYNA1 (BioGRID) [PMID 32235678]; ITIH2 (BioGRID) [PMID 32235678]; JAK2 (BioGRID) [PMID 30945288]; JUN (IntAct) [PMID 25609649]; KALRN (BioGRID) [PMID 32235678]; KARS1 (BioGRID) [PMID 32235678]; KAT14 (IntAct/BioGRID) [PMID 21145461]; KAT2A (BioGRID) [PMID 21987584]; KCNH7 (BioGRID) [PMID 32235678]; KEAP1 (BioGRID) [PMID 36688959].
CUL4A interacts with KIF14 (BioGRID) [PMID 31586073]; KIF15 (BioGRID) [PMID 30945288]; KIF23 (BioGRID) [PMID 31586073, 35831314]; KIF27 (BioGRID) [PMID 32235678]; KLC4 (BioGRID) [PMID 32235678]; KLHL3 (BioGRID) [PMID 36688959]; KLHL9 (IntAct/BioGRID) [PMID 21145461]; KMT5A (BioGRID) [PMID 26666832]; KNDC1 (BioGRID) [PMID 32235678]; KNTC1 (BioGRID) [PMID 30945288]; KPNA1 (BioGRID) [PMID 32235678]; KPNA3 (BioGRID) [PMID 32235678]; KPNA4 (BioGRID) [PMID 32235678]; KPNB1 (BioGRID) [PMID 32132601, 32235678]; KRT1 (IntAct/BioGRID) [PMID 21145461]; KRT10 (IntAct/BioGRID) [PMID 21145461]; KRT2 (IntAct/BioGRID) [PMID 21145461]; KRT24 (IntAct/BioGRID) [PMID 21145461]; KRT75 (IntAct/BioGRID) [PMID 21145461]; KRT76 (IntAct/BioGRID) [PMID 21145461]; KRT85 (BioGRID) [PMID 32235678]; KRT9 (IntAct/BioGRID) [PMID 21145461]; L2HGDH (BioGRID) [PMID 32235678]; LACTB (BioGRID) [PMID 32235678]; LAMC1 (BioGRID) [PMID 32235678].
CUL4A interacts with LAMP1 (BioGRID) [PMID 36688959]; LAMTOR1 (BioGRID) [PMID 34079125]; LATS1 (BioGRID) [PMID 26840256, 28420424]; LCN1 (BioGRID) [PMID 32235678]; LCP1 (BioGRID) [PMID 32235678]; LGALS3BP (IntAct/BioGRID) [PMID 21145461]; LIG1 (BioGRID) [PMID 27573245]; LMAN1 (BioGRID) [PMID 32235678]; LMNA (BioGRID) [PMID 30419336]; LMNB2 (BioGRID) [PMID 32235678]; LNCAROD (BioGRID) [PMID 36344496]; LRBA (BioGRID) [PMID 32235678]; LRPPRC (BioGRID) [PMID 32235678]; LRR1 (BioGRID) [PMID 36688959]; LRWD1 (BioGRID) [PMID 22935713]; LSM12 (BioGRID) [PMID 30945288]; LSS (BioGRID) [PMID 32235678]; LST1 (BioGRID) [PMID 30945288]; LYZ (BioGRID) [PMID 32235678]; LZTR1 (BioGRID) [PMID 36688959]; MACROD1 (BioGRID) [PMID 32235678]; MAFK (BioGRID) [PMID 30945288]; MAGEA1 (BioGRID) [PMID 36688959]; MAP1B (BioGRID) [PMID 35777956]; MAP2K3 (BioGRID) [PMID 32235678].